Organism: Homo sapiens
Source: ChEA3 tissue library, colon
Content: genes co-expressed with the factor in samples of this tissue

Co-expressed genes (300):
PDGFB, HEY1, ANKRD1, RPL13AP5, MYLK2, FTH1P15, MRGPRX4, KCNIP1, ART4, MYCT1, LRRC32, NRG3, ROBO4, MRPL50P2, EFEMP1, CRIM1, ERG, KLHL4, BMP6, RP11-101E5.7, PIEZO2, TBX1, CDH5, TM4SF18, ENG,
HMGN2P15, EDN1, CASP12, NTN4, PLSCR4, RHOJ, FBXL7, TIPE3, HNRNPUP1, ECSCR, GPRC5B, PXDN, CYP2AC1P, FLT4, GLRB, PEAR1, AFAP1L1, THBS1, ZNF521, GNG11, THSD1, ABLIM3, OTOF, PDPN, PLXND1,
SLC30A3, ARMCX2, CYB5R3, PODXL, TIE1, DIPK2B, LAMP3, SEMA3G, RPS6KA2, BMX, MYH10, FGD5, PLA2G4C, VIM, TAL1, BCL6B, PALM2AKAP2, BEND3P2, RAI14, CNTNAP1, TNFAIP1, COL4A2, ADGRL4, PCDHGA12, TSPAN18,
SPHK1, TCF7L1, SELENON, IL6ST, TMEM235, GRAP, KDR, HYAL2, GRAPL, RP11-51F16.8, EHD2, SHE, RP11-1012A1.7, PCDHGA4, TUBB6, RELN, TEK, PXDC1, ITGA5, ANGPT2, NDRG4, PECAM1, COL4A1, PDE2A, HHIP,
CDH13, P4HA3, SIRPA, CNN3, GIPC3, GATA2, EXOC6, SHC1, GALNT18, QRFPR, ATOH8, A4GALT, LDOC1, TGFBR2, GJA1, ELAPOR2, TDRD10, SOX7, ESM1, SOX17, LRRC70, LAMA4, SEC14L1, BCAT1, HSPG2,
AC073621.2, HCRTR1, ABI3BP, MOV10L1, LDB2, AC004837.3, ABCA4, SOX18, ARHGAP31, LAYN, FZD4, COL8A1, RP11-599J14.2, ALDH1A1, PCDHGA11, RIPOR1, ALPK3, CDK2AP1, NID1, TRPV4, DAB2, GS1-184P14.2, GJA4, ARHGEF28, STK32B,
MMRN1, CCN2, RASGRF2, SERPINE1, LRRC8A, MID2, KIF17, RP11-748H22.1, CDK2AP2P2, PLBD2, ZDHHC14, S1PR1, EPAS1, CCN1, PCDHGB7, ECE1, ADGRF5P2, NPBWR1, RASIP1, PLS3, SYNPO, F2R, OPN1LW, ADGRF5, DIPK1B,
HECW2, RP11-322E11.6, EXOC3L1, LEPR, SNRPEP4, TEAD2, HOMER3, HTR1B, CALCRL, RFPL4AL1, PCDH12, CAV1, RP11-3J10.7, LRRC8C, KCTD12, PSG8, ANKRD50, CCDC188, CSGALNACT1, RTL8B, SHROOM4, NUAK1, RP11-435F17.3, CNRIP1, INSYN2B,
BGN, TCF4, VAT1, LTBP1, SASH1, EGFL7, FN1, UBE2SP1, ABBA01000934.1, SNCA, CARD6, ZC3H7B, NTAN1, SMAD6, TXNDC5, HMGA1P1, INKA1, GNAI2, PCDHGB2, NRP2, SMCO3, MCAM, ITGB3, OR1L8, PRCP,
DOCK6, HMGN2P3, MSN, RUSC2, NRN1, PIP5K1C, ANXA5, TNFSF18, ASAP1, ARHGEF15, CAVIN2, MSANTD3, RAB11FIP5, APLP2, ELK3, PCDHGA9, COX6A1P2, SRPX, MPDZ, ISY1-RAB43, SRGAP2D, SH3GL1, DNAJB4, RP11-478C6.5, ARHGAP23,
ENTREP1, CH17-296N19.1, VWFP1, PPM1F, AC255361.1, MSMP, RP11-740N7.4, FRMD4A, RGS3, FKBP1A, TIMP2, TMEM255B, PLEKHA3P1, CYP26C1, RP11-142C4.5, MAP7D3, CLEC14A, AC112198.1, MAP4K4, LAMB2, DOCK9, CTD-2054N24.1, CD34, RP11-298A10.1, TMOD2,
PEA15, ARAP3, SDC3, BNC1, SAMD14, STEAP1B, RP11-686D22.3, MAP4, ST6GALNAC3, GBGT1, DNAJC5G, RIMKLB, L3MBTL3, RP11-382A20.3, BACE2, ZNF541, LAMB1, PVR, NALCN, MRC1, EPHB4, TMEM109, FLRT2, ITGB1, N4BP3

Transcription factor: FOXC2 (forkhead box C2)
